# regulation of autophagy

Organism: Danio rerio
Source: Gene Ontology annotations
Aspect: biological process
Evidence codes: IBA biological aspect of ancestor; IEA electronic annotation; IGI genetic interaction; IMP mutant phenotype; ISS sequence or structural similarity

Any process that modulates the frequency, rate or extent of autophagy. Autophagy is the process in which cells digest parts of their own cytoplasm.

Genes annotated directly (20):
- atg13 (ATG13 autophagy related 13 homolog (S. cerevisiae)): acts upstream of or within, IMP PMID:34708458 | involved in, IEA
- cisd2 (CDGSH iron sulfur domain 2): involved in, IEA; ISS
- clec16a (C-type lectin domain containing 16A): acts upstream of or within, IMP PMID:36538041
- cln8 (CLN8 transmembrane ER and ERGIC protein): acts upstream of or within, IMP PMID:38763444
- dcaf12 (DDB1 and CUL4 associated factor 12): acts upstream of, ISS
- epm2a (EPM2A glucan phosphatase, laforin): acts upstream of or within, IMP PMID:35743315
- gba1 (glucosylceramidase beta 1): acts upstream of or within, IGI with ZFIN:ZDB-GENO-230607-2 PMID:35315333; IMP PMID:35315333
- gpr137ba (G protein-coupled receptor 137Ba): involved in, IMP PMID:31036939; IBA
- lars1b (leucyl-tRNA synthetase 1b): acts upstream of or within, IMP PMID:33863987; IMP PMID:38807157
- mtm1 (myotubularin 1): acts upstream of or within, IGI with ZFIN:ZDB-MRPHLNO-100325-3, ZFIN:ZDB-MRPHLNO-100613-1 PMID:20400459
- mtmr14 (myotubularin related protein 14): acts upstream of or within, IGI with ZFIN:ZDB-MRPHLNO-100325-3, ZFIN:ZDB-MRPHLNO-100613-1 PMID:20400459
- psen2 (presenilin 2): acts upstream of or within, IMP PMID:36766721
- rmc1 (regulator of MON1-CCZ1): acts upstream of or within, IMP PMID:37216550 | involved in, IEA
- si:ch211-197l9.2 (si:ch211-197l9.2): involved in, IEA; IBA
- snapin (SNAP associated protein): acts upstream of or within, IMP PMID:40930097
- sting1 (stimulator of interferon response cGAMP interactor 1): acts upstream of or within, IGI with dram1, ZFIN:ZDB-MRPHLNO-140826-4 PMID:24922577
- ush2a (Usher syndrome 2A (autosomal recessive, mild)): acts upstream of or within, IMP PMID:31998945
- vcp (valosin containing protein): acts upstream of or within, IMP PMID:30010465
- vma21 (vacuolar ATPase assembly factor VMA21): acts upstream of or within, IMP PMID:39994482
- washc4 (WASH complex subunit 4): acts upstream of or within, IMP PMID:30010465

Genes annotated directly: involved in, IBA (5):
- dram2a (DNA damage regulated autophagy modulator 2a)
- dram2b (DNA damage regulated autophagy modulator 2b)
- rptor (regulatory associated protein of MTOR, complex 1)
- usp10 (ubiquitin specific peptidase 10)
- waca (WW domain containing adaptor with coiled-coil a)

Genes annotated directly: involved in, ISS (4):
- keap1a (kelch like ECH associated protein 1a)
- keap1b (kelch like ECH associated protein 1b)
- smcr8b (Smith-Magenis syndrome chromosome region, candidate 8b)
- usp13 (ubiquitin specific peptidase 13)

Genes annotated directly: involved in, IEA (6):
- mtcl2 (microtubule crosslinking factor 2)
- mtcl3b (MTCL family member 3b)
- pip4k2ab (phosphatidylinositol-5-phosphate 4-kinase, type II, alpha b)
- mtcl1 (microtubule crosslinking factor 1)
- wdr41 (WD repeat domain 41)
- atm (ATM serine/threonine kinase)

Further genes annotated to more specific terms (40):
- sh3bp4a (SH3-domain binding protein 4a)
- sesn3 (sestrin 3)
- tsc2 (TSC complex subunit 2)
- dap (death associated protein)
- ufl1 (UFM1-specific ligase 1)
- depdc5 (DEP domain containing 5, GATOR1 subcomplex subunit)
- ap3d1 (adaptor related protein complex 3 subunit delta 1)
- sesn4 (sestrin 4)
- gsk3bb (glycogen synthase kinase 3 beta, genome duplicate b)
- wdr24 (WD repeat domain 24)
- hs1bp3 (HCLS1 binding protein 3)
- ddrgk1 (DDRGK domain containing 1)
- phf23a (PHD finger protein 23a)
- sirt2 (sirtuin 2 (silent mating type information regulation 2, homolog) 2 (S. cerevisiae))
- rab3gap1 (RAB3 GTPase activating protein subunit 1)
- usp30 (ubiquitin specific peptidase 30)
- rnf152 (ring finger protein 152)
- rragd (ras-related GTP binding D)
- gsk3ba (glycogen synthase kinase 3 beta, genome duplicate a)
- wdr45 (WD repeat domain 45)
- dapl1b.1 (death associated protein like 1b, tendem duplicate 1)
- scocb (short coiled-coil protein b)
- mtor (mechanistic target of rapamycin kinase)
- snx30 (sorting nexin family member 30)
- tpt1 (tumor protein, translationally-controlled 1)
- prkaa2 (protein kinase, AMP-activated, alpha 2 catalytic subunit)
- rubcn (rubicon autophagy regulator)
- gfap (glial fibrillary acidic protein)
- tmem39a (transmembrane protein 39A)
- rragcb (Ras-related GTP binding Cb)
- ambra1b (autophagy and beclin 1 regulator 1b)
- prkaa1 (protein kinase, AMP-activated, alpha 1 catalytic subunit)
- becn1 (beclin 1, autophagy related)
- cptp (ceramide-1-phosphate transfer protein)
- ambra1a (autophagy and beclin 1 regulator 1a)
- fkbp4 (FKBP prolyl isomerase 4)
- tbc1d25 (TBC1 domain family, member 25)
- scoca (short coiled-coil protein a)
- phf23b (PHD finger protein 23b)
- si:ch211-250g4.3 (si:ch211-250g4.3)

Identifier: GO:0010506
Parent terms: is a regulation of catabolic process
Regulates: regulates autophagy
Child terms with annotated genes: negative regulation of autophagy (16); positive regulation of autophagy (24); regulation of macroautophagy (24); regulation of autophagy of mitochondrion (4); regulation of chaperone-mediated autophagy (1)
